epidermolysis bullosa simplex 5A Ogna type
Homo sapiens, Alliance of Genome Resources disease annotations

An epidermolysis bullosa simplex characterized by skin blisters originating in the deepest areas of the basal cell cytoplasm just above the hemidesmosomes, skin bruising and that has material basis in heterozygous mutation in the PLEC1 gene on chromosome 8q24.

Identifier: DOID:0060736
Synonyms: EBS5A; EBS-O; EBSOG; Ebs-Og; epidermolysis bullosa simplex 1; epidermolysis bullosa simplex Ogna type
Parent terms: is a autosomal dominant disease; is a epidermolysis bullosa simplex
Evidence codes: IAGP association of genotype and phenotype; IEA electronic annotation

Associated genes (1):
- PLEC (plectin): implicated, IAGP | implicated via orthology, IEA based on Plec (Mmu)
